# IRX4 (iroquois homeobox 4)

Organism: Homo sapiens
Source: ChEA3 tissue library, osteoblast
Content: genes co-expressed with the factor in samples of this tissue

Co-expressed genes (300):
EDN3, CHODL, KCND3, CACNA2D3, GPC3, VWA5A, KLHL13, SLC1A7, TMEM184A, TSPAN11, PTH1R, OR8G5, TRABD2B, PANX3, XPNPEP2, CTC-461H2.2, CYP46A4P, GS1-541M1.2, OR8D1, RP11-775E10.1, RP11-89C3.2, OR8Q1P, RP11-222O23.1, AZGP1P2, OR8D2,
CSGALNACT1, OR8G2P, PTH, POLR2CP1, RPLP0P1, RP11-46B11.2, GS1-388B5.1, PAX1, CBLL2, PLD5, RP11-266L9.3, LMX1B, PTN, CTD-3141N22.1, OLFML1, MTCO3P40, C1QTNF3, ZNF664, KIF28P, NGEF, BTC, FGF9, CTA-313A17.5, TNXB, ELOCP29,
MCCD1P2, PRRX1, RP6-127F18.2, PLPP3, MDFIC, FGF18, CHRD, RP1-93L7.4, RP11-511B7.1, RP11-622A1.1, RP11-960H2.2, SDC4P, TRBV6-5, AC092170.1, RP11-140K17.2, RP11-266L9.6, NR4A3, ZNF521, MTND1P14, AC006262.11, TMOD3, RP13-644M16.5, ZC3H12C, ARHGAP36, RPL36AP35,
RPL29P28, SCML2P2, CH507-236L23.5, ATP5MGP6, S100P, AUTS2, IL11RA, CMKLR1, TMEM50A, RPL21P107, GPRC5A, OR10D1P, FAM3D, CA6, RP11-111E14.2, RP11-274E7.1, SUMO2P3, FGFBP2, MN1, RPL7AP25, CNGA4, BMS1P3, OR9A4, RP11-126O22.11, RP11-435I3.1,
RP11-33O4.2, C11orf87, INSRR, VN1R38P, AF228730.8, RANBP9, CHD5, RP11-295D4.7, ADCY2, HDAC4, EIF3KP1, RP11-214K3.5, RPL7AP56, PCSK9, RP11-132A1.6, LHFPL2, RP11-736N17.9, ANO2, RP5-966M1.5, ADIRF, GREB1L, FCN2, RSL24D1P4, SLC5A9, FOXP2,
PODN, ALDH3A2, RPTN, RNF112, SYT1, FAM90A15, RP11-240E2.2, SHISAL1, LIPN, TGM5, ZIC1, RP5-1092L12.2, TMEM100, SETBP1, AC125238.2, CEP68, CHPT1, PHACTR3, HTRA3, RP11-1134I14.6, DUXAP5, ATP13A4, ROBO2, RP3-468K18.7, TMOD2,
MLXIPL, AOC3, GAPDHP72, RP11-96C23.11, MROH9, RPL7P29, AC108039.3, OR9N1P, KREMEN1, RPL26P34, KLF3, PPP2R1B, FGF17, RAET1E, PLCD4, CCDC160, RP11-778D9.9, SLC23A3, SLC2A12, CRTAC1, FRMD4B, ZNF503, ADAM15, AC004159.1, TIMP2,
OR7E36P, FLRT3, ECRG4, BMERB1, RBMS1, IGFBP5, RP11-719C20.1, GRIK3, CYBRD1, DHRS7C, DCST2, CEACAMP5, MYLIP, IGFL2, ADD3, MDGA1, KLF4, STON1, SPTLC3, RP11-126O22.10, ARHGAP23, PDE7B, PAM, CAMK1D, ZIC4,
MAP3K8, SLC12A1, RPS24P6, NMD3P1, SH3D19, AOC2, ZNF300P1, OMD, SNX21, GRIFIN, CNTNAP2, LAYN, CDC42P5, NPNT, EGFR, AC092569.2, LCMT1, ST6GALNAC2, FOXC1, SWAP70, MBP, AC068724.1, FAM86LP, SIK2, STMN1P2,
TFAMP1, SIPA1L2, CDC50B, XG, RP11-413E6.2, GPRC5D, FLRT2, VN1R82P, FDPSP3, PRSS30P, DTHD1, RP11-549B18.3, RP11-296A16.1, ARHGAP21, MID1, CHMP1B, SOX6, RPL7AP15, MTND4LP14, ODAD2, SLC47A1, MSX2, OR10AE1P, PRKD3, CNR1,
SYNDIG1, FGD5, SERPINI1, MEGF9, GNAI2P2, SLC47A2, CD47, RP11-10A7.1, RASGEF1A, RP11-649E7.8, LRRC8D, KRT19P2, AL121578.5, RP3-455E7.1, ZMAT1, RP11-45H22.2, RP11-365O16.1, TOX, EGFL6, ASS1P6, SUB1P3, VSTM2L, GPR37, ZNF317P1, PI16,
ADAMTS3, RPS21P4, GLIS2, RP11-73B2.6, RP11-382D8.3, KAZALD1, DCN, TUBBP6, OR8B10P, IQCN, CTC-260E6.7, FAM90A17, ARHGAP17, SAP30L, DOK6, TMEM71, FAM110B, INSYN1, SERPINB3, SPSB4, THPO, PRDM6, ZMIZ1, IL18RAP, PHLPP1
